Organism: Mus musculus
Source: miEAA, miRPathDB GO Biological process mature

microRNAs (2):
mmu-miR-503-5p, mmu-miR-664-3p

microRNA set: developmental induction
